# SUMO activating enzyme complex

Organism: Macaca mulatta
Source: Gene Ontology annotations
Aspect: cellular component
Evidence codes: IBA biological aspect of ancestor; IEA electronic annotation

A conserved heterodimeric complex with SUMO activating enzyme activity.

Genes annotated directly (2):
- SAE1 (SUMO1 activating enzyme subunit 1): part of, IEA; IBA
- UBA2 (ubiquitin like modifier activating enzyme 2): part of, IBA; IEA

Identifier: GO:0031510
Synonyms: SAE; SUMO E1 activator enzyme complex
Parent terms: is a nuclear protein-containing complex; is a catalytic complex
